Organism: Homo sapiens
Source: miEAA, miRTarBase mature

microRNAs (55):
hsa-miR-1207-5p, hsa-miR-122-3p, hsa-miR-1247-3p, hsa-miR-1250-3p, hsa-miR-127-5p, hsa-miR-1277-5p, hsa-miR-148b-3p, hsa-miR-153-5p, hsa-miR-155-5p, hsa-miR-190a-3p, hsa-miR-192-5p, hsa-miR-193b-5p, hsa-miR-197-3p, hsa-miR-200b-3p, hsa-miR-215-5p, hsa-miR-27b-3p, hsa-miR-3149, hsa-miR-3163, hsa-miR-335-3p, hsa-miR-375-3p, hsa-miR-410-3p, hsa-miR-411-5p, hsa-miR-4279, hsa-miR-4423-5p, hsa-miR-4514,
hsa-miR-452-3p, hsa-miR-452-5p, hsa-miR-4692, hsa-miR-4716-5p, hsa-miR-4735-5p, hsa-miR-4740-3p, hsa-miR-4742-3p, hsa-miR-4763-3p, hsa-miR-4775, hsa-miR-483-3p, hsa-miR-487a-3p, hsa-miR-5011-5p, hsa-miR-590-3p, hsa-miR-629-5p, hsa-miR-6501-5p, hsa-miR-6511b-5p, hsa-miR-6751-5p, hsa-miR-6752-5p, hsa-miR-6803-5p, hsa-miR-6808-5p, hsa-miR-6811-5p, hsa-miR-6832-5p, hsa-miR-6835-5p, hsa-miR-6839-3p, hsa-miR-6841-3p,
hsa-miR-6842-5p, hsa-miR-6893-5p, hsa-miR-7110-5p, hsa-miR-744-3p, hsa-miR-940

microRNA set: RAB3B
